Organism: Xenopus laevis
Source: Gene Ontology annotations
Aspect: cellular component
Evidence codes: IEA electronic annotation

Genes annotated directly: part of, IEA (14):
- atp6v0a1.L (ATPase, H+ transporting, lysosomal V0 subunit a1 L homeolog)
- atp6v0a1.S (ATPase, H+ transporting, lysosomal V0 subunit a1 S homeolog)
- atp6v0a2.L (ATPase H+ transporting V0 subunit a2 L homeolog)
- atp6v0a4.L (ATPase H+ transporting V0 subunit a4 L homeolog)
- atp6v0b.L (ATPase, H+ transporting, lysosomal 21kDa, V0 subunit b L homeolog)
- atp6v0b.S (ATPase, H+ transporting, lysosomal 21kDa, V0 subunit b S homeolog)
- atp6v0c.L (ATPase, H+ transporting, lysosomal 16kDa, V0 subunit c L homeolog)
- atp6v0c.S (ATPase, H+ transporting, lysosomal 16kDa, V0 subunit c S homeolog)
- atp6v0d1.L (ATPase, H+ transporting, lysosomal 38kDa, V0 subunit d1 L homeolog)
- atp6v0d2.L (ATPase, H+ transporting, lysosomal 38kDa, V0 subunit d2 L homeolog)
- atp6v0e1.L (ATPase, H+ transporting, lysosomal 9kDa, V0 subunit e1 L homeolog)
- atp6v0e1.S (ATPase, H+ transporting, lysosomal 9kDa, V0 subunit e1 S homeolog)
- atp6v0e2.S (ATPase, H+ transporting V0 subunit e2 S homeolog)
- tcirg1.L (T cell immune regulator 1, ATPase H+ transporting V0 subunit a3 L homeolog)

GO term: proton-transporting V-type ATPase, V0 domain
A protein complex that forms part of a proton-transporting V-type ATPase and mediates proton transport across a membrane. The V0 complex consists of at least four different subunits (a,c,d and e); six or more c subunits form a proton-binding rotor ring.
Identifier: GO:0033179
Parent terms: is a proton-transporting two-sector ATPase complex, proton-transporting domain; part of proton-transporting V-type ATPase complex
Child terms with annotated genes: vacuolar proton-transporting V-type ATPase, V0 domain (5)
